extrinsic apoptotic signaling pathway
Mus musculus, Gene Ontology annotations

The series of molecular signals in which a signal is conveyed from the cell surface to trigger the apoptotic death of a cell. The pathway starts with either a ligand binding to a cell surface receptor, or a ligand being withdrawn from a cell surface receptor (e.g. in the case of signaling by dependence receptors), and ends when the execution phase of apoptosis is triggered.

Identifier: GO:0097191
Synonyms: extrinsic apoptotic pathway; extrinsic apoptotic signalling pathway
Parent terms: is a cell surface receptor signaling pathway; is a apoptotic signaling pathway
Child terms with annotated genes: extrinsic apoptotic signaling pathway via death domain receptors (39); death-inducing signaling complex assembly (2); extrinsic apoptotic signaling pathway in absence of ligand (36); fibroblast growth factor receptor apoptotic signaling pathway (3); B cell receptor apoptotic signaling pathway (2)
Aspect: biological process
Evidence codes: IBA biological aspect of ancestor; IDA direct assay; IEA electronic annotation; IGI genetic interaction; IMP mutant phenotype; ISO sequence orthology; ISS sequence or structural similarity; NAS non-traceable author statement

Genes annotated directly (32):
- Bad (BCL2-associated agonist of cell death): involved in, IBA; ISO; IEA
- Bag3 (BCL2-associated athanogene 3): involved in, IEA
- Bid (BH3 interacting domain death agonist): acts upstream of or within, IMP (occurs in liver) PMID:10476969 | involved in, IEA
- Casp8 (caspase 8): acts upstream of or within, IDA PMID:10588860; IDA PMID:12011074; IDA PMID:12065591; IGI with Tnf PMID:22089168; 2 more | involved in, IMP PMID:31748744; IEA; ISO
- Fadd (Fas associated via death domain): acts upstream of or within, IDA PMID:10588860; IGI with Pidd1 PMID:16183742 | involved in, IBA; IEA; ISO
- Fas (Fas cell surface death receptor): acts upstream of or within, IMP PMID:12011074; IDA (occurs in hepatocyte; occurs in liver) PMID:17980593 | involved in, ISO; IEA
- G0s2 (G0/G1 switch gene 2): involved in, ISS; IBA; IEA; ISO
- Gsk3a (glycogen synthase kinase 3 alpha): involved in, IGI with Gsk3b (part of cellular response to glucocorticoid stimulus) PMID:20371704
- Gsk3b (glycogen synthase kinase 3 beta): involved in, IGI with Gsk3a (part of cellular response to glucocorticoid stimulus) PMID:20371704
- Ifng (interferon gamma): involved in, ISO
- Il33 (interleukin 33): acts upstream of or within, IGI with Cttn PMID:22660580
- Jak2 (Janus kinase 2): acts upstream of or within, IDA (occurs in macrophage) PMID:12426001
- Krt18 (keratin 18): acts upstream of or within, IMP PMID:10747083
- Krt8 (keratin 8): acts upstream of or within, IMP PMID:10747083
- Mapk9 (mitogen-activated protein kinase 9): involved in, ISO
- Ndufa13 (NADH:ubiquinone oxidoreductase subunit A13): acts upstream of or within, IDA PMID:10924506
- P2rx7 (purinergic receptor P2X, ligand-gated ion channel, 7): acts upstream of or within, IMP (occurs in T cell; occurs in spleen) PMID:17286969 | involved in, ISO; IEA
- Parp2 (poly (ADP-ribose) polymerase family, member 2): acts upstream of or within, IDA PMID:12065591
- Pdpk1 (3-phosphoinositide dependent protein kinase 1): involved in, IEA
- Pidd1 (p53 induced death domain protein 1): acts upstream of or within, IGI with Casp8 PMID:16183742
- Pml (promyelocytic leukemia): acts upstream of or within, IMP PMID:9806545
- Sgpp1 (sphingosine-1-phosphate phosphatase 1): acts upstream of or within, IDA PMID:12235122
- Siva1 (SIVA1, apoptosis-inducing factor): involved in, IBA; IEA; ISO
- Smad3 (SMAD family member 3): involved in, ISO; IEA
- Tlr3 (toll-like receptor 3): involved in, ISO
- Tnf (tumor necrosis factor): acts upstream of or within, IGI with Ripk1 (occurs in fibroblast) PMID:19498109; IGI with Tnf PMID:22089168; IGI with Casp8 PMID:22089168 | involved in, IEA; ISO
- Tnfrsf12a (tumor necrosis factor receptor superfamily, member 12a): acts upstream of or within, IDA PMID:12821115
- Tnfrsf1b (tumor necrosis factor receptor superfamily, member 1b): acts upstream of or within, IMP PMID:7990930 | involved in, IBA
- Tnfsf12 (tumor necrosis factor (ligand) superfamily, member 12): acts upstream of or within, IDA PMID:12821115 | involved in, IBA
- Tradd (TNFRSF1A-associated via death domain): acts upstream of or within, IGI with Tnf PMID:22089168; IGI with Ripk1 PMID:22089168 | involved in, IBA; IEA; ISO
- Wwox (WW domain-containing oxidoreductase): acts upstream of or within, IDA PMID:19366691
- Zfp110 (zinc finger protein 110): acts upstream of or within, IMP PMID:10545116

Genes annotated directly: involved in, IEA; ISO (11):
- Cd70 (CD70 antigen)
- Il12a (interleukin 12a)
- Bax (BCL2-associated X protein)
- Acvr1b (activin A receptor, type 1B)
- Inhba (inhibin beta-A)
- Ripk1 (receptor (TNFRSF)-interacting serine-threonine kinase 1)
- Ngfr (nerve growth factor receptor (TNFR superfamily, member 16))
- Hipk1 (homeodomain interacting protein kinase 1)
- Smad4 (SMAD family member 4)
- Fasl (Fas ligand)
- Cd27 (CD27 antigen)

Genes annotated directly: involved in, ISS; IEA; ISO (4):
- Mllt11 (myeloid/lymphoid or mixed-lineage leukemia; translocated to, 11)
- Rnf41 (ring finger protein 41)
- Tgfb1 (transforming growth factor, beta 1)
- Tgfb2 (transforming growth factor, beta 2)

Complexes and other annotated entities (2):
- Caspase-3 complex: involved in, IDA PMID:19626005
- Caspase-7 complex: involved in, NAS PMID:19782763

Further genes annotated to more specific terms (59):
- Bak1 (BCL2-antagonist/killer 1)
- Bcl2 (B cell leukemia/lymphoma 2)
- Bcl2a1a (B cell leukemia/lymphoma 2 related protein A1a)
- Bcl2a1d (B cell leukemia/lymphoma 2 related protein A1d)
- Bcl2l1 (BCL2-like 1)
- Bcl2l10 (Bcl2-like 10)
- Bcl2l11 (BCL2 like 11)
- Bcl2l2 (BCL2-like 2)
- Bex3 (brain expressed X-linked 3)
- Bloc1s2 (biogenesis of lysosomal organelles complex-1, subunit 2)
- Bok (BCL2-related ovarian killer)
- Casp2 (caspase 2)
- Casp8ap2 (caspase 8 associated protein 2)
- Cflar (CASP8 and FADD-like apoptosis regulator)
- Clca3a2 (chloride channel accessory 3A2)
- Dab2ip (disabled 2 interacting protein)
- Dapk1 (death associated protein kinase 1)
- Daxx (Fas death domain-associated protein)
- Ddx3x (DEAD box helicase 3, X-linked)
- Ddx47 (DEAD box helicase 47)
- Dedd (death effector domain-containing)
- Dedd2 (death effector domain-containing DNA binding protein 2)
- Dele1 (DAP3 binding cell death enhancer 1)
- Erbb3 (erb-b2 receptor tyrosine kinase 3)
- Eya2 (EYA transcriptional coactivator and phosphatase 2)
- Fgf10 (fibroblast growth factor 10)
- Fgfr2 (fibroblast growth factor receptor 2)
- Fgfr3 (fibroblast growth factor receptor 3)
- Foxo3 (forkhead box O3)
- Gabarap (gamma-aminobutyric acid receptor associated protein)
- Igf1 (insulin-like growth factor 1)
- Il18 (interleukin 18)
- Il1a (interleukin 1 alpha)
- Il1b (interleukin 1 beta)
- Il2 (interleukin 2)
- Il3 (interleukin 3)
- Il4 (interleukin 4)
- Itgav (integrin alpha V)
- Itm2b (integral membrane protein 2B)
- Kitl (kit ligand)
- Lcn2 (lipocalin 2)
- Mcl1 (myeloid cell leukemia sequence 1)
- Mknk1 (MAP kinase-interacting serine/threonine kinase 1)
- Mknk2 (MAP kinase-interacting serine/threonine kinase 2)
- Moap1 (modulator of apoptosis 1)
- Nf1 (neurofibromin 1)
- Nfkbiz (nuclear factor of kappa light polypeptide gene enhancer in B cells inhibitor, zeta)
- Ngf (nerve growth factor)
- Pik3r1 (phosphoinositide-3-kinase regulatory subunit 1)
- Prnp (prion protein)
- Raf1 (Raf1 proto-oncogene, serine/threonine kinase)
- Rock2 (Rho-associated coiled-coil containing protein kinase 2)
- Sort1 (sortilin 1)
- Spi1 (Spi-1 proto-oncogene)
- Tnfrsf10b (tumor necrosis factor receptor superfamily, member 10b)
- Tnfrsf1a (tumor necrosis factor receptor superfamily, member 1a)
- Tnfrsf22 (tumor necrosis factor receptor superfamily, member 22)
- Tnfsf10 (tumor necrosis factor (ligand) superfamily, member 10)
- Zdhhc3 (zinc finger, DHHC domain containing 3)
